Gene list: LK2
Species: Homo sapiens
Database: Enrichr library DepMap WG CRISPR Screens Broad CellLines 2019
Set type: genes whose CRISPR knockout reduces the fitness of a cancer cell line
Resource: https://depmap.org/

Genes (360):
ABHD17A, ABT1, ACACA, ACD, ACLY, ACSL3, ACTR5, ADAT3, AHCYL1, ALG8, ANKRD24, ANXA9, AP1B1, AP1S3, API5, ARF1, ARF6, ARHGEF7, ARID2, ARID5A, ASS1, ATMIN, ATP5F1A, ATP5MG, ATP5PB,
ATP5PF, BAMBI, BAZ1B, BICDL2, BNIPL, BRAT1, BRD1, BRD2, BRD8, BRPF1, BTAF1, BTF3, C17orf75, C19orf25, C1orf56, C3orf38, CAMLG, CAPRIN1, CARS2, CASC3, CASZ1, CCP110, CD2BP2, CENPL, CENPO,
CENPP, CEP68, CEP85L, CHCHD3, CHP1, CIB4, CIT, COA5, COA6, COG6, COQ5, COQ6, COQ7, CORO6, COX11, COX19, CRACD, CRYBB3, CRYGB, CS, CTAGE9, CTC1, CTDSPL2, CTU1, CWC25,
CYB5R4, CYP4F11, DARS2, DAXX, DCAF4, DDN, DDX28, DERL2, DET1, DHX35, DIDO1, DLX5, DNAJA1, DOCK6, DPH5, DPPA5, DROSHA, ECM1, EED, EEF1E1, EIF4EBP1, ELP4, EMC6, ENSA, EP300,
ERCC4, EXOC2, EXT1, FABP5, FAM229A, FBXO3, FBXO42, FBXW11, FCGR1BP, FDX2, FECH, FEM1A, FGFR1, FLII, FOXA2, FOXM1, FOXP1, FOXRED1, GABPB2, GET4, GGT1, GLRX3, GNAI1, GNPNAT1, GPHRA,
GPI, GPR179, H1-8, H2BC18, H3-3B, HEATR3, HJV, HM13, HNRNPA0, HNRNPCL1, HS6ST1, HSPA13, HSPA8, IER3IP1, INO80B, INPP5K, IRS2, IST1, ITGAV, KCNK4, KLF4, KLF7, KLHL40, KRTAP10-1, KRTAP15-1,
LARP1, LCE3A, LCN10, LIMS1, LTB4R, LURAP1, LYSMD1, MAFG, MAFK, MARK2, MEAF6, MEMO1, MEN1, MIB1, MIMS1, MINDY1, MINDY2, MMP25, MOGS, MRM2, MRPL22, MRPL24, MRPL37, MRPL51, MRPS2,
MRPS28, MSRB1, MTERF4, MTG1, MTRF1L, MYB, MYO18A, MZT2A, NAA30, NACC1, NAGLU, NBPF15, NCOA4, NDUFAF6, NDUFAF7, NDUFB3, NDUFB5, NDUFB7, NDUFC2, NDUFS1, NDUFS3, NDUFS7, NDUFS8, NFE2L2, NIPBL,
NISCH, NOA1, NPIPB5, NR0B2, NSD1, NSUN4, NUBPL, NUFIP1, NXT1, OGFOD1, OPA1, OR13C8, OR1E2, OR4N2, OST4, OVCA2, OVOL2, OXA1L, PAPSS1, PAQR3, PARL, PARN, PCDHA4, PDCD6IP, PEX11B,
PFDN4, PGLS, PI4KB, PIK3CA, PIP5K1A, PITRM1, PLEKHN1, POLG, POTEI, PPIAL4D, PPP1R14B, PROCA1, PRODH, PRP4K, PRPF39, PRSS50, PRUNE2, PSAT1, PSME2, PSPC1, PTAR1, PTCD1, PTDSS1, PXN, PYURF,
QRICH1, RAB10, RAB18, RAD1, RAD51B, RBM4, RBX1, REXO2, RFC1, RFX5, RNF115, RNH1, RPL13A, RPS10, RPUSD4, RTN4IP1, SAMD4B, SAP130, SCNM1, SELENBP1, SELENOI, SEPHS1, SFR1, SIVA1, SLBP,
SLC25A1, SLC25A28, SLC2A1, SLC33A1, SLC35B2, SLC39A10, SLMAP, SMARCA4, SMURF2, SNRPA, SNRPB2, SOX2, SP3, SP5, SPG21, SPRING1, SRD5A3, SREBF1, SSB, SSH2, SSR2, ST6GAL2, STN1, STX4, STXBP1,
SYNCRIP, TADA1, TADA2B, TAF12, TAF3, TAF4, TAF6L, TBC1D28, TBC1D5, TBX2, TECR, TEPSIN, TFAP4, TIMM17A, TIPRL, TMA7, TMEM127, TMEM143, TMEM208, TMEM41B, TMEM64, TMEM69, TMEM97, TMX1, TNFRSF12A,
TREML2, TRIT1, TRMT6, TRNAU1AP, TRPS1, TSC22D2, TSPAN33, TUBD1, TVP23C, TWF1, TYMS, UBE2G2, UCHL5, USE1, USP19, UTP6, VIPAS39, VPS13A, VPS16, VPS26A, VPS37C, VPS39, VPS45, VPS53, WARS2,
WDR59, XRCC1, XYLT2, YWHAZ, ZBTB2, ZNF133, ZNF335, ZNF710, ZSWIM7, ZZZ3
